Organism: Mus musculus
Source: Gene Ontology annotations
Aspect: biological process
Evidence codes: IMP mutant phenotype

Genes annotated directly (1):
- Ccl2: involved in, IMP (occurs in artery) PMID:19164781

GO term: chemokine (C-C motif) ligand 2 signaling pathway
The series of molecular signals initiated by the binding of the C-C chemokine CCL2 to its receptor on the surface of a target cell, and ending with the regulation of a downstream cellular process, e.g. transcription.
Identifier: GO:0038148
Synonyms: CCL2 signaling pathway
Parent terms: is a chemokine-mediated signaling pathway
